(R)-2-hydroxyglutarate dehydrogenase activity
Pseudomonas aeruginosa PAO1, Gene Ontology annotations

Catalysis of the reaction: (R)-2-hydroxyglutarate + acceptor = 2-oxoglutarate + reduced acceptor.

Identifier: GO:0051990
Synonyms: D-2-hydroxyglutarate dehydrogenase activity
Parent terms: is a oxidoreductase activity, acting on CH-OH group of donors
Child terms with annotated genes: (R)-2-hydroxyglutarate (NAD+) dehydrogenase activity (1)
Aspect: molecular function
Evidence codes: IEA electronic annotation; IMP mutant phenotype

Genes annotated directly (1):
- PA0317 (hypothetical protein): enables, IMP PMID:28827360; IEA

Further genes annotated to more specific terms (1):
serA
